Organism: Rattus norvegicus
Source: Alliance of Genome Resources disease annotations
Evidence codes: IEA electronic annotation

Associated genes (1):
- Dync1h1 (dynein cytoplasmic 1 heavy chain 1): implicated via orthology, IEA based on DYNC1H1 (Hsa)

Disease: complex cortical dysplasia with other brain malformations 13
A complex cortical dysplasia with other brain malformations characterized by global developmental delay with impaired intellectual development that has material basis in heterozygous mutation in the DYNC1H1 gene on chromosome 14q32.31.
Identifier: DOID:0070043
Synonyms: autosomal dominant intellectual developmental disorder 13; autosomal dominant mental retardation 13; autosomal dominant mental retardation 13, with neuronal migration defects; autosomal dominant mental retardation with neuronal migration defects; autosomal dominant non-syndromic intellectual disability 13; CDCBM13
Parent terms: is a autosomal dominant disease; is a complex cortical dysplasia with other brain malformations
